# ZNF438 (zinc finger protein 438)

Organism: Homo sapiens
Source: ChEA3 tissue library, endocrine glands
Content: genes co-expressed with the factor in samples of this tissue

Co-expressed genes (300):
BBS1, FAM86C2P, FMO4, RP11-337A23.5, CCDC28A, VILL, MT1H, YWHAEP7, DNAJB1P1, NDUFAF4P3, SLC25A3P1, PPP4R3A, RP11-369K16.1, PRKCQ, DRC11, RPL31P33, AKAP1, DSTN, RGS6, LGALS7, CTC-260E6.9, SOAT2, ZKSCAN7, DDX11L16, ARPC3P2,
RP11-323I15.3, CRHR1, ALDOAP1, AGAP13P, PRDM11, SLC39A5, RPL23AP8, KCTD9P1, RPL31P63, SCGB2A1, KRTAP3-1, RP11-259P15.3, RAC1P5, CPA2, RP11-241F15.7, RP11-256G5.1, HIGD1C, KB-1562D12.3, AC105399.2, RPF2P1, OR5AK1P, OR13G1, LRRC55, CTD-2265D6.2, RBMS1P1,
RP11-216N21.2, RP11-768G7.1, RP11-259P6.3, HMGB1P44, GAGE2A, CYP2D7, EDDM3B, BARHL1, RP11-107C16.2, RP11-507K13.6, GAGE12F, GAGE12G, RP3-509I19.1, GAGE13, MT2P1, AC254788.1, RP11-534L6.3, PCMTD1P1, RP11-618N24.1, RP11-848G14.2, RPL38P4, PPIAP3, SINHCAFP2, CTD-2347I17.1, ATP5MGP5,
PGBD4P8, PTP4A1P4, RP11-61G24.1, MARCHF11, RPL17P1, RAC1P3, HSPE1P1, DYNLL1P6, NDUFB9P2, ZNF618, GOLGA6L11P, WDR41, RP11-244N20.7, RP11-126O22.10, PHACTR2P1, GAGE2E, RP11-269C4.1, TRAF6P1, RAB11FIP2, SUB1P3, MT1HL1, RP11-53I6.1, RPL11P5, ACKR4, RPL23AP6,
LHX5, EIF3KP1, CH17-13I23.3, RP11-283C24.2, CTD-2014N11.1, RP11-1305N21.3, SPRR2A, SPRR2D, PGAM3P, SAMD7, ANKRD49, GSAP, ZNF571, MT1B, ANAPC4, CRLS1, POF1B, HSPA8P16, ANGPTL6, KCNK17, RP11-157L10.1, DPPA5, MRPS31, POLR3GL, MAEA,
PRTN3, RILP, ACRV1, TMEM240, RP11-671E7.1, RP11-460G11.2, RP11-476M19.1, AHCYL2, ESAM, FAM220BP, RP1-34B20.4, AC072061.2, ABCB6, RPL23AP80, LILRB3, ARV1, RPS26P54, SPECC1L, RPS15AP38, CSNK1A1P1, RP3-467N11.2, GDF5, RP3-415N12.1, RP11-717K11.2, FAM220CP,
STX7, AC092642.1, KAT8, PRR5-ARHGAP8, STON1-GTF2A1L, RP11-764I5.1, RANP5, RP11-23F23.3, DBIL5P2, TSHR, SNRPCP20, RPL23AP17, ELOA, RP11-299L17.1, PPIAP32, FAM86B1, ABHD12, IRF2BP2, RPL18AP8, IP6K3, LDB2, RP11-480N24.4, RBM4B, NAP1L4P3, CTA-253N17.1,
POLI, RP11-163G10.2, TMT1A, FAM53A, HOPX, NAT2, BRMS1L, RPS10P16, RP11-448G4.2, HSD17B4, HIRA, RP11-2J18.1, RPS2P44, CXXC1P1, FBXO34, NKX1-2, NDUFAF6, RPL32P28, SAXO2, MT1F, MTARC1, ARHGAP31, RMND1, RPL17P43, DCAF8,
FAM86JP, UBA52P5, SLC20A2, HSPE1P18, PRDM16, USP54, CALM2P3, MESD, EFHB, MED4, EIF3L, PPIAP33, DIPK2B, LTBP2, AR, RP11-297B17.2, AP000361.2, RPL7P39, HNRNPCP6, SLC37A1, PRRT1, IFT140, IYD, NEBL, ECT2L,
NAPEPLD, WBP1L, BMP7, OR2J3, EFCAB6, WDR48, ARMC2, MT1G, SORT1, RHCE, TMEM50B, ARHGAP6, WHAMMP2, SLC1A1, GRHL2, PECAM1, WWOX, CELA3B, REEP5, CTD-2022H16.3, EXOC3L1, AC104978.1, TG, FAAH, ASAH1,
PLCH1, CLUHP3, SMPDL3B, ACADL, NACA2, CDH5, SH3BGRL2, AP000797.2, FBXW8, FAHD2CP, PRMT9, TPST2, COL23A1, BCL2, RP11-259F16.3, RPL23AP91, PAX8, RP11-241F15.1, CWC15, ID4, CCDC85A, PRKX, KY, CTNNA3, GLUL,
DTNB, FMOD, KHDRBS2, ACTA2, FAM120AOS, LRIG1, PLEKHH1, PPP1R10, AC079922.2, RP11-535M15.2, HYOU1, GOLGA8N, NPNT, PPIL2, ABHD14B, CZIB, TMTC2, POMT1, RPS6P22, FOXE1, ARMCX4, RPS10P27, OGFOD2, RP11-296O14.1, RFTN1
